# t61-colon_consensus

Organism: Rattus norvegicus (genes given as human orthologs)
Source: Harmonizome dataset MoTrPAC Rat Endurance Exercise Training
Set type: tissue sample
Association: gene-tissue sample association by differential expression of gene across tissue samples
Measurement: gene expression by RNA-seq

High expression (2279):
DPEP1, APOA1, HID1, COX8A, SLC27A4, CLDN15, ACADS, APOA4, CRYL1, NDUFS7, ATP5F1B, CLDN2, SLC4A2, DNPEP, HSD3B2, CHRDL1, UQCRC1, PADI1, GUCA2A, PKHD1L1, CYC1, AK2, MTCH1, CISD1, SESN1,
ADH4, SSPOP, COX6C, PIK3CA, SEMA3C, MS4A7, GRAMD2B, MDH2, TRPM4, ATP1A1, ST14, SDHB, PIGR, SETD7, KCNQ1, AP1S1, APOB, SLC25A3, UQCR11, BUB3, COX6B1, FKBP5, GUCY2C, TXN2, ZNF106,
IL33, NOTCH2, COX7B, ARF5, ST3GAL1, GLOD5, CDX2, ATP5PF, FXYD3, RTCB, CLTB, RAMP1, CLMN, HACL2, TMBIM6, NDUFS8, PYCR3, DAD1, TMT1B, CHD3, PLAAT3, ST6GAL1, ATP5PO, CREB3L1, NR1I3,
COX5A, XPNPEP1, EPCAM, DDOST, UQCRB, BCL2L15, SLC35E4, ACSF3, NDUFS3, MICU1, ALDH16A1, ALDH1L1, BPNT1, COX4I1, NDUFB2, PDIA5, ERGIC3, TST, SDHD, LGALS9, MACF1, KRTCAP3, SMIM24, MPST, HIGD2A,
MBNL1, CD177, UQCRH, SERF2, AGR2, LPCAT3, MRPL12, PCK2, SDHC, RAB15, TMIGD1, PPIB, NDUFB9, PPA2, CYSTM1, IDH3B, CFH, ADGRG6, GALNT12, NPC1L1, ATP5MC1, PROM1, MEP1A, COL4A5, SPDEF,
PEBP1, ITGAV, FLRT2, ACO2, ZBTB20, FBXO32, P4HB, MYO1A, HGFAC, SAMM50, ARG2, ALDH9A1, NDUFAB1, B3GNT7, GANAB, CFAP45, TPI1, CRISPLD2, SDHA, FH, FA2H, TFRC, UTRN, ST3GAL2, PADI2,
CLDN8, SIDT1, FABP2, REST, AP2S1, CKMT1B, JADE2, F3, COX6A1, KMT2A, RASA3, OCRL, AKAP13, IGF2BP2, NDUFS2, HNRNPAB, ETFA, ATP5ME, PSMA7, TM7SF3, CALML4, TGFBR3, CTNNAL1, FUT2, ETFB,
KIF12, COX5B, ATOSA, SH3PXD2A, NDUFB7, SCIN, ATP5MC3, STARD10, ASPSCR1, CD320, PPCS, TRPV3, STRIP1, SPINT2, NUDT16, DDT, BPTF, EPS8L1, NDUFV1, SLC15A2, EIF3D, TMEM98, RELN, GALNT6, PFKFB3,
LPO, CDX1, ERP29, TMEM256, ME1, ZHX3, PRAP1, SKIL, HOXB5, AFF4, MEF2A, ALDH7A1, KDELR1, EPHB2, ATP5MG, SORD, KCNE3, ATP5F1A, ABCG2, GSTP1, MRPL58, ATP5F1C, GRPEL1, ATP5MC2, VIL1,
GMDS, SPSB4, ALDH3A1, FFAR4, CCN3, ITPR1, AKR7A3, PIN1, UQCRQ, GAL3ST1, RAPGEF6, NR1I4, ATP5F1D, NDUFC1, PRRC2B, ETV5, HOXB4, COPZ1, PYCARD, LETM1, HMGCL, DEGS2, SLC25A5, TM9SF1, ADAMTS8,
SLC22A5, CD38, GPAA1, IL1R2, WNK1, SRD5A1, SATB1, PRDM2, BSG, NANS, ATP6V0D1, SDF4, PRXL2B, SLC12A8, SMPDL3B, TMPRSS4, GFUS, CLEC1A, BICC1, KDM5A, GPC2, PSMA5, PADI4, PIP5K1C, MICOS10,
SGPP2, SCNN1G, NFASC, HACD2, EPHA1, HOXD10, ANKS4B, COCH, SRI, PSMB5, PCCB, CLUH, ABI3BP, NDUFA11, AKR1A1, PRKAB2, TUFM, COL6A5, MED16, YIPF3, RBM38, IVD, MMRN1, FTH1, GCG,
MGAM, FBXO34, DHRS11, ABCC6, RNF145, DDR2, TSPAN13, ADARB1, HIVEP3, EPHB3, B4GALNT4, RESF1, LASP1, PYY, PKD1, BDH1, TMEM181, SDCBP2, ZFP36L1, ESD, TMED9, NEDD8, FOXP2, PIK3IP1, SLC67A1,
USH1C, SPATA22, BLTP3B, CHDH, SGCB, MAEA, LMNA, CHMP2A, NDUFB8, IDH1, NDUFV2, NDUFB11, FGL2, ATM, SELENOM, TPST2, HES6, UQCRFS1, NCKAP5L, RAB25, ACER1, RNF213, TM6SF2, CTBP1, PPP1R1B,
PREX2, KLF7, EIF4A1, PCTP, SUCLG1, EIF3B, INHA, PPM1G, PTPMT1, CACNB2, TRIR, PTGER1, TMEM200C, FBXW5, COPE, ATP5PD, SKIC2, TUBAL3, LRP4, FAM162A, ATP5F1E, PARK7, TECR, GABBR1, KCNK1,
NR4A3, SUCLG2, SNX29, CCDC50, CXADR, FMO2, TBXAS1, SETD2, OLFML2A, RPA3, THAP4, OST4, NLRP6, MCCC2, EMD, BMI1, CLCN2, TRAPPC1, MRPL54, SCARA5, FABP1, ISX, RPS6KA1, CLDN7, EMC10,
ENTREP3, CLCN6, TSPO, PCYT2, MTR, DLST, BAIAP2L2, JMJD1C, MYOM3, LIFR, MYCBP2, FASTKD4, FCAMR, MRPS15, GLUD1, GRK3, PCCA, PLIN4, PHB1, RNASEL, VBP1, PCF11, PLA2G2A, FOXA3, ATXN1,
GLRX, GMPPB, PIKFYVE, SIX2, AHCYL2, ACSM3, MYO18A, UBXN2B, BCAT2, SCN4B, LONP1, BCL6, UBA1, SQOR, ATP5IF1, DIAPH1, RALGAPA2, BCAR1, TMEM134, MGST2, CD151, MEF2C, IMMT, CHGB, PRRT1,
SOCS2, COX10, PPP1R14B, CREB3L2, DMXL2, OOEP, NPEPL1, TMEM127, CREBRF, NEK6, NTNG1, CMTR1, TMEM37, FOXQ1, MRPL53, PRKD3, GPNMB, HOXD12, HNF1B, STXBP2, MS4A2, MTX1, SSR2, MYO9A, DDB1,
ARL2, ABO, BCO1, MYO5C, CD5L, MVP, TAGLN2, LZTS3, LPIN1, LIMA1, FAHD1, PHC3, NDUFA13, CORO1B, IFNAR1, ABCB6, ARHGEF6, SEL1L3, MYO1D, YIPF1, SPG7, TXNDC16, GLT1D1, AREG, UGT8,
PPP1R13B, FMOD, ETV1, GMNN, CXCL14, TUBB2A, SH2B3, RIMS1, CARD14, TMED10, MTUS2, NDUFA9, FOXO1, CLCA4, PTDSS1, SURF4, TAGAP, ADGRL1, HOXD9, NECTIN1, DST, NUDT14, PLD1, RAB11FIP1, B4GALT4,
NR4A2, PHB2, MEIS2, YIF1A, NCOA3, CLIC2, KAT6A, PPIA, SPDL1, MAP2K2, VCP, FKBP4, RCSD1, PLCXD2, LMAN2, TCTN1, FMC1, PTPN9, RAB4A, IRAG2, TLE5, DCXR, COA3, AAMDC, MPTX1,
IL6ST, WNK4, RBM24, BMP2K, RASSF2, TALDO1, TMEM120A, SLC31A1, PPP1R16B, FAM3D, FLI1, CDC25A, FBP1, CST6, UGT1A6, GGTA1, CLDN1, CPED1, PDS5B, NAPEPLD, HSD17B6, ALDH1A3, LAMA2, GSS, TTC28,
GSTO1, ATOX1, SLC13A1, RABGAP1, DTX1, SDC1, AIFM1, BZW2, LRRK2, PPP1R12A, TMEM223, TSEN34, CRYBG2, FMNL3, SMDT1, CD48, RRAGA, BNIP3, PDE7A, RPN2, CPA3, GATAD2A, MGST3, PPP2R1B, TPSG1,
F8A1, HNRNPL, SECISBP2L, ZRANB2, CRYBB1, DCTPP1, EPN1, RASD1, NME2, PIGT, MTTP, PHYH, EVI2A, JOSD1, PHIP, AKR1B1, NDUFA2, CHODL, CHCHD10, HEPH, USP24, LRP5, LCP2, WDR83OS, MAP3K3,
ANP32B, ATP5MF, DENND4A, ATAD3A, SIGMAR1, SLC35A2, SLC9A3, MNT, RPS27L, PPL, SEC61B, MECOM, MRPS12, PGAP6, STK25, PRDX6, SLC7A5, MICALL2, PDLIM1, FGFR4, KRTAP13-2, ABCA1, SLC50A1, SMG1, PSMD13,
CHP2, IRS1, MET, IQGAP2, CCS, IGFBP5, ARHGAP33, HTR1B, ADAMTSL3, GRHPR, INPP5D, ZSCAN26, MALRD1, MCU, IRAG1, BEST2, GATA3, PDSS1, LGR4, LSR, GARS1, ADCY3, NDUFB5, MICAL3, AVPI1,
LYVE1, SCUBE3, PMM2, PPP6R2, TMEM54, PRKG2, NDUFV3, ALAS1, DSTYK, MRPL21, ANXA3, PITPNM3, CBS, FAM117A, GSAP, JAG2, CCT3, ZFYVE26, OSBPL8, BCL7C, MRPL14, KRT19, SLC46A1, CGREF1, GNAT2,
SLC15A1, POR, LRP1, PCK1, HIPK3, MFSD2A, ENO1, N4BP2, PDK4, SLC16A1, PCMTD1, ZBTB11, SLC39A11, ATP1A2, SSR4, FOXM1, SLC6A8, HDAC1, TNFRSF12A, SEM1, ATF7IP, SLC4A4, CLEC14A, PPM1L, INPP4A,
SLC4A7, ZDHHC7, CEACAM18, BHLHE41, NQO1, EIF5A, TAOK1, PANK1, KCNF1, PCBD1, AEBP1, SYT4, APH1A, MRPS16, CRTC1, SLC43A3, PARP8, TET2, PRG2, TCHH, PYGM, STPG1, RUNX1T1, ZDHHC4, GPC3,
COL14A1, RIC1, PLET1, PXYLP1, CAV1, DSN1, DISP2, TMC4, CD24, HSPB7, ACTN3, GCSAM, TSKU, NOXO1, SLC25A10, COL4A6, LDB3, MAP3K2, RYR2, ACAP2, SLC14A1, TM9SF4, HEXB, DCHS1, SLC35B2,
KRTCAP2, PMPCB, ACTR1A, NFE2L1, CGN, NPLOC4, SMIM31, EML2, RASSF5, CRACR2B, H2AJ, DENND4B, IWS1, SPIB, PSMD2, BAZ2B, LIMS1, KRT85, ITLN1, ADAM11, ACSF2, ELOB, PRDX4, NOP10, CYB561,
CLTA, AGPAT1, RSPO3, NDUFS1, NDUFB6, RC3H2, ENTPD7, REG4, MCM10, SLC12A2, LRP6, PTGER4, CHFR, ITGA2, ALDOB, SNN, GSN, CMBL, SLC35A1, PCED1B, UBQLN4, SLC6A20, ARHGAP15, DMRT2, KANSL1L,
KHSRP, BOD1L1, PGK1, CNTN4, ARRB1, SPR, DGAT1, SNRPB, CHP1, CYFIP2, TIMM8B, PPM1J, PPARG, CD63, EVX2, PGLS, SV2C, PLCH2, P4HA2, GNG10, GSR, ABCF1, OGT, HEXA, LTBP1,
NUFIP2, NDUFA12, COL17A1, PMF1, HNF4G, PI4K2B, AGR3, NPTX2, VDAC2, NSD3, SH3KBP1, SFT2D2, SPTSSB, CKAP4, ITPRID2, LENG8, SLC16A12, TMEM47, SLC52A3, TUBA1C, RASEF, DAPP1, DYNC2H1, GSTM2, BCL11A,
HELZ, RIOX1, MTURN, SLC35B1, IGSF5, ANO9, RIPK4, ABCC1, NDUFA6, SLC25A1, CMTM8, TNFAIP2, GATAD2B, SEPHS2, FYB1, ARFGAP3, CHRM2, NUAK2, DNMT3A, EIF5A2, PRKCB, OS9, EIF4H, ABCC9, TMEM214,
RBM42, ART3, ARHGEF3, TMC5, GAS6, PSMD3, EGR3, SNRPA, LTA4H, IMPDH1, MMP12, CDC42BPB, SLC36A1, DERA, MIDEAS, SPIRE1, KPNA2, B3GALT5, ZG16, PPT1, PDGFC, PNPLA7, EMC6, SACS, PALM,
PGM1, TSPAN5, RICTOR, LRRC59, GPX2, PPP5C, PTOV1, ADORA1, CENPT, PAPPA, INTS6L, MVB12A, DROSHA, S100A16, SRGAP3, SEC24D, CDHR5, PPP1R35, LRCH4, CHMP5, TPM3, SLC37A1, PRDX3, PIGS, POLA2,
RAVER1, SNED1, SATB2, CSNK2B, RGS19, PKD2, EIF6, IKZF2, CRAT, IGSF23, TMEM70, NOXA1, HACD3, PTPA, CEP350, NRROS, BIN1, TIAM2, NIN, HDAC4, APOLD1, SIVA1, H1-10, BACH2, MYNN,
SLC25A11, ACSS2, CASP1, SHROOM3, ACOT7, EDN3, TNKS, CCND3, IDH3G, RABEPK, TMOD2, LGALS4, USP5, TMEM150B, SCNN1B, LPXN, KLHL24, ALAD, PDHB, FAM3B, ZDHHC5, JADE1, FCHO1, PPY, HDAC8,
CFAP298, YWHAZ, NFE2L2, NDRG1, COL6A4P1, PRKCQ, FCGBP, BECN1, ADCY1, NDUFS4, CLSPN, TSPAN1, PIK3CD, PCSK7, SYNJ1, AP1M2, ETHE1, RPS6, ACTG1, IL10RA, ZNF148, HSPA5, TOMM22, SEC61A1, RTCA,
MEFV, ANAPC13, EFNB1, CLINT1, TLCD5, MDH1, RAD51AP1, PSMB3, PLEKHB2, CEP85L, AGPAT4, PSMC3, SLC6A19, ACE2, PTPRG, RND3, PTPN13, NOP56, TULP4, LURAP1L, PARVG, TMEM183A, HDLBP, PRC1, KDM3A,
WASHC4, DNAJC11, KDELR2, TIMP3, KRT8, RAD52, COXFA4, SACK1C, COPS7A, CDR2L, NR1D1, DNASE1, PSMD4, PPP1R3B, SLC39A2, CXCL11, CYP8B1, ABCG1, LLGL2, STOML2, COA4, CLIC1, SSH2, LAMTOR4, EPS8L2,
MCM2, SLCO2A1, SLC1A5, HOXB3, DPM2, AP1S2, TOX, HPGD, SELENOS, PSIP1, DNAJB11, TEAD4, GUCY1A1, VDAC1, TSTD1, CCDC112, CMAS, SLC9A2, ZC3H6, POLG, COLEC12, PLCG2, REEP4, NLRC3, BCL10,
PSMC4, GAMT, RAB3D, FMO5, RHOU, CCDC77, GSTK1, NAPA, SLAIN1, NR2C2, DRAXIN, ATP2A3, ALDH1A1, GRTP1, FKBP8, FAM180A, PLK1, HSD11B2, FNBP4, TRPS1, KLF9, GALE, RNF114, ERGIC1, PLEKHO2,
ADCK2, CRIP1, RHOBTB1, TNFAIP3, ARID4B, PCDH15, CANT1, HRAS, COQ5, SNRNP200, PLEKHN1, SEC61G, MAD2L1, DOCK11, EDF1, ITPKB, SESN3, TMED6, EREG, MPND, LRAT, ELMO3, KCND3, KLHDC8A, RAB5IF,
HSP90B2P, PMP22, BYSL, TOB2, ACOT13, ANTXR1, SCRN1, SNAP25, THBS1, TOX3, AP2M1, PELI2, NDUFA3, SLC39A7, DHFR, STARD5, SRCIN1, KRT14, IL22RA1, MRPS18A, NAB2, HCCS, NDUFA7, SLC9A1, RASSF6,
NDUFA5, PTBP1, SIPA1, CALM2, NECTIN2, CDK1, BMP8A, LYPLA2, SEMA6D, AIMP2, MBD1, NUCB1, ABCB9, CBX1, NIPSNAP2, TOMM5, NCF1, BCL2L11, RANBP1, GLS, MAP3K8, HHIP, ATP8B2, C2CD5, IL6R,
ASH1L, BMF, MANF, ARHGEF39, TFDP2, TNFSF8, PITPNM1, CARS1, GFPT1, NPDC1, SAMD4B, PDIA6, VSIR, EMP1, SYNGAP1, PCNT, PPA1, KCTD3, SELENOI, CECR2, IRAK3, ARHGAP21, ITGA6, HDAC9, COQ6,
VAV1, KRT20, FAM168A, AGAP2, RNF144A, STRAP, STARD3NL, PRPF18, SEMA4D, VPS28, AGPAT2, TBCA, WIPF1, NTNG2, DNAJC3, SLC18B1, CST7, CDKN2B, ENC1, PRMT5, SNX7, UQCRC2, FYN, KRT13, IGFBP6,
MAPK8IP3, MCRIP2, XBP1, ZC2HC1A, RAN, SERPINI1, UQCR10, SEPTIN6, PLK5, SMIM14, OSTC, DUOX2, RAB11FIP4, CCND1, SON, FAM20B, CFTR, ZKSCAN8, SSPN, EIF4A3, CLU, COL24A1, FRMD4B, WDR1, SUDS3,
MTA2, VDAC3, NUDCD2, WDR72, ITSN2, PTPRF, FOXD2, CD163, RPL36AL, RAB11FIP5, PPP1CA, MELK, ARHGDIA, FYRD1, UXS1, ARF1, CELF2, HERC2, IL17RC, NELFE, CHD6, CDS2, AARS1, KRT18, EXT2,
CD40, FER1L6, RPS2, TPMT, HDAC5, PLEKHO1, RCAN2, PRRC1, ATP5PB, NCOR2, NCAPH, IL4R, KDELR3, CKS2, DIXDC1, ZMYND19, NRARP, DHCR7, EVI2B, ACTN4, PTPN6, EPOP, NFATC1, EHD1, SORT1,
HNRNPM, VOPP1, ACO1, CSNK1D, GLB1, IRF2BP1, APOC3, RASSF8, CLDN3, LINGO4, BCL11B, UAP1, CDK18, GALNT10, RHOH, EXOC6, MFSD12, OPTN, ACY1, CD28, BCL9L, SGCD, ZZZ3, REG1A, ITPRIP,
RNF157, CARMIL2, DSG1, PDZD2, MRPS24, JAK1, SLC3A2, MS4A10, ZSWIM6, ASAP2, TRABD, ABTB2, MXD4, PKIA, LYPD1, PNISR, STIL, HADHA, SIK2, HOXB9, CD200, SLC9A4, FAM111A, ANO7, PDXDC1,
SAMD4A, MAGEH1, GRB10, SSH1, LAMC1, DMXL1, GGH, CD200R1, NME1, CADM3, NR2F2, PLA2G15, ATG4D, SHISA3, NIT1, ANKRD44, KSR1, BCL2, CDT1, ORC3, SNAP91, BEGAIN, GUK1, IL22RA2, KIF2C,
HINT1, ROR1, SAE1, SELENOH, MEGF9, FAT4, MYO7B, PPP1R14D, GM2A, GALNT3, LY86, PGM3, ADGRL4, ATP8B3, CPPED1, PHF21B, ABCC3, KIF20A, ANAPC5, ACACB, VRK3, KIF11, NRXN1, VPS36, G6PC3,
HOXD13, CNTN1, DNAJC22, ESYT1, PSMA4, GBP3, PGA5, TACC1, ADCY9, CELSR1, METTL1, ARHGAP25, MALT1, ATP6V1E1, PKMYT1, FAM114A1, STMN1, HMGB2, NHERF1, LIG1, COX7C, COQ9, BUB1B, TRIM28, SLC30A5,
RANGAP1, TPR, S100PBP, CALD1, MISP, HOXD11, PPIAL4D, C1QTNF6, GATD3, PLCG1, NDUFS5, EFTUD2, RHBDF1, SLC35A4, PGPEP1, DGKQ, PLEKHA2, CISD3, KNTC1, GCAT, MYO10, SERBP1, NEU1, EIF2B5, TUT4,
CD99L2, HMGA2, RGL1, TRPV1, SETX, JPT2, ZBTB10, SULF2, MBOAT1, GPR132, MYLIP, HHEX, PPIL1, FUCA1, AIFM2, EHD3, MTFR2, SNX15, CHST3, FANCI, LATS1, ERLIN1, PHF5A, NAP1L1, ADCY7,
RHOT2, LY9, LANCL2, SLC6A6, ZFP14, CCDC88A, NUPR1, GPR39, TTC39A, CXCL16, GIT2, SPINK4, KLHL28, FMO3, ARRB2, PTPRO, B4GALT1, SDF2L1, SLC23A2, HOMER2, BLMH, CPNE2, UCP2, COG4, RNF181,
PTPRT, SLIT1, NACC1, TCP1, GALK2, SPTLC2, SH3BGRL3, ZBTB4, CDK2, ZYG11B, PRF1, CORO1C, BSPRY, SEPTIN1, APBB1IP, TRAIP, STYK1, MYH7B, GPA33, ZHX1, CYCS, FAM171B, ESPL1, PRPSAP2, FUT8,
PBK, ZFYVE19, BOLA2, RPL41, SLC27A6, MNMIP1, ZDHHC23, FKBP2, LAT2, MCEMP1, BACE2, WT1, ACADM, LTA, RPL22, KCNN3, LAMP1, DOLK, SFR1, CAMK4, CENPB, ATOH1, ADAMTS10, TOR1AIP1, PA2G4,
ELK3, SLC6A14, PDIA3, ECI1, NOSTRIN, EIF4G3, CTSB, CNR1, DDX17, CHST4, SLF2, CYP4B1, COQ7, GIPC1, LDLRAD4, POLR3E, ST8SIA1, HSPBP1, SCO1, KIF1B, LSM12, KIF22, SFN, COQ8A, DCBLD1,
FBXO11, AEN, TDG, CSRP2, FXYD5, PPM1K, NMNAT3, AHNAK, BMPR2, NHLRC2, ALPK1, L3MBTL2, MMD, RFTN1, BNC2, MRPL37, CDK14, SPOP, LRRFIP2, COX20, IPO4, PHACTR2, DHRS9, PTGER3, ABCB8,
UBAP2, GABARAP, TIMP4, MUSK, PACSIN2, DMD, LHFPL1, CMPK2, IL7R, RIMBP2, GID8, QDPR, SYMPK, SMCO4, EPB41, AP2B1, SREBF2, SCN7A, NPL, TRPC4, PIK3R3, PRELID1, PDE4C, MALL, KAT6B,
DDAH1, AOX1, EPB41L3, DNHD1, DDX24, FCSK, GGA2, SGPL1, GALNT14, NDUFB10, SERPINB9, TRIB2, DHRSX, GCSH, CD40LG, COL4A3, NPM3, SOX9, NUAK1, KMT2E, SRPK1, HAUS4, PSMB2, GNL1, PXDC1,
FFAR2, ZDHHC3, GPM6A, BCO2, SH3BP4, TLCD3A, ACTA1, TMEM106A, TSPAN3, MTX2, TEX15, TNS1, RNPEP, PAK4, SAP18, F2R, MAL, RBL2, PRELID2, PGAP2, EGF, NIPAL3, UXT, CPLANE1, OCIAD1,
PIGK, CDKN2C, NT5E, AURKA, BCKDHB, ALDH2, ZFYVE16, STK4, PRRG1, MAGED2, MRC1, CDK19, MAP7, S1PR1, TIMM44, CAPNS1, ANTXR2, SLC12A6, CMTM6, KLRK1, CAPSL, GTF2F1, RAB1A, GABARAPL1, CD86,
CYRIA, NFIC, EDEM2, TET1, RASGRP2, DUSP2, SERPINE1, TUBA1A, CHAF1B, TBC1D10B, SLC44A2, PDAP1, SEC24C, TPH1, HECW2, SACK1H, TGFBR2, HMCES, TYRO3, GCNT1, NUP133, LRRC49, MARF1, NDC80, STAP2,
ATP10B, PIK3R1, PRNP, GPSM3, TXNDC5, WLS, C1QBP, GORAB, EPB41L2, CBLB, RUSC2, RNPS1, CDHR2, RASAL1, CNN3, ITPK1, SEMA5A, RRBP1, KIF20B, IFNGR1, LRRC58, RALGPS1, PTGR2, IRF5, AMDHD2,
LDB1, ITGA4, GIMAP6, ABTB1, RYR3, CIDEA, CNN2, CUL4B, ANXA2, MED13, MDM4, ITGB6, H2AZ1, SFTPD, ALDH1B1, PIP5K1B, NKIRAS2, GOSR2, EVL, ADK, TREH, KIF26A, DGAT2, LMNB1, CPSF1,
TMEM245, MEA1, RACGAP1, RCC1, OSMR, MRPL36, NEDD9, HNRNPF, NDUFB3, NDST4, SETBP1, GPR155, SPC25, PSMB4, EBF1, MYO5A, GABPA, XPNPEP2, EFNB3, SLC38A10, RHOB, USP43, NAPRT, ATP6V0C, TBL2,
GSTA1, FAM43A, CASP7, LCK, GFOD2, RPL38, LAGE3, ENTPD8, CLPP, ZMYND11, RNF121, KLHL7, CPEB4, CREB3L4, IL9R, EEF1B2, FARSA, EIF4E2, PBX3, APMAP, DAB2, PIGQ, RAB31, TMPRSS2, KLHL42,
TOMM40, ETS1, RETNLB, TNFSF13, GFM1, PLA2G10, F2RL1, KALRN, RMDN3, CDH11, PLSCR1, CCT7, DISP1, MRPS23, PKN1, TIMELESS, ANXA4, PLP2, SSBP2, TMEM222, PRDM10, DZIP3, HSPB6, MCMBP, TGFB2,
SYTL5, PAQR5, SLC15A3, CDC34, PRSS3, CCDC28A, PNPLA1, REP15, DERL2, SUPT6H, CAMTA2, GTF2B, PTPRM, ZFP62, ALPK3, SLC39A10, LY6G6E, AASDH, LDLRAD3, IMPACT, MADCAM1, STMN2, DCLK1, CLEC9A, PTPN7,
DUOXA2, BARX2, CHCHD1, FUT9, ZFP82, ST7, SH3BP5, SEMA3B, RC3H1, MYORG, NSUN2, KCNG1, PET100, PCMTD2, EPAS1, PRAG1, IPCEF1, FIS1, SNTB2, DOCK9, SOX8, TRIM31, PRRT2, ADRM1, ACSS1,
MCM6, EXOSC4, HIRIP3, PRKAG1, OTUB1, TGFBI, PSMD5, CP, MAN1B1, CDCA5, SLC35B3, MRPL57, BANF1, PLEKHD1, RNH1, UBE2D1, SLC38A1, MAP3K20, UEVLD, SPRED2, IFT52, PAFAH1B3, CBL, MRPL34, ID3,
DDHD2, DCTN2, TIMM50, KCNA2, NGEF, SERPINB8, TAF1B, GHITM, PDZRN3, SMAD7, LUZP1, SSTR3, GYPC, MSN, MAP3K14, PJA2, CNOT4, RBPMS, P2RY14, ACSBG1, FBXO31, CHCHD3, OSBPL6, XKRX, LANCL1,
RNF180, TRIT1, RFK, ZFPM1, C2CD4B, TECPR1, GMPR, POLD1, ARID3A, PAICS, CD44, PLPP5, EMC8, SCGB1A1, DAPK1, NDST1, SELENBP1, APIP, PRXL2A, CNOT2, GPRIN3, RASGRP4, APEX1, YBX3, PTEN,
HDGFL2, TTC7A, CTTNBP2, TRIP13, ANXA8, KCNIP3, SEPTIN8, TSLIG1, SEC31A, RHPN2, G6PD, U2AF1, PTS, ENTPD1, ARL6IP1, INO80D, HELZ2, RCOR1, ADM, IGF2R, GTF2IRD1, CLIP2, RASGRP3, INPP4B, GANC,
SALL4, FGD3, INKA2, MAOB, FDX1, FNBP1, RALGDS, CENPC, TBCC, SUN2, TYMS, MLEC, CDK2AP2, ENTPD6, PADI3, DTYMK, PSMB1, RASSF9, GIMAP7, VASN, PERP, COPS6, CTNNBIP1, RSL24D1, TRPM3,
MFNG, SAP25, TP53INP2, FAM168B, TSLIG3A, PDE1B, MRPL22, ATP2B1, TCERG1, SEMA6B, HNRNPC, ST3GAL4, COL27A1, SLC67A2, SLC52A2, KRABD3, RNF150, PRDM4, NUDT19, IFFO1, USP10, CREB3L3, ITPA, DNAJC16, FAM13C,
DUSP8, RWDD2B, VARS1, TMTC1, BIRC3, ZRSR2P1, TMEM254, ELK4, RSPO1, SLC25A13, SPTBN1, SEC23B, LILRB4, PLS1, CDK2AP1, CALCOCO1, GATA4, PSME2, MRPS2, SRSF2, ATRX, BOK, OXSR1, WDR43, AKNA,
SERINC1, HSBP1, CORO2A, SEMA3A, GCHFR, SLC1A4, HYCC2, DDX11, CTRL, CMKLR1, ANKEF1, RBM15, SLC35G1, SPPL2B, DBP, PYGL, ANGPTL4, TBC1D19, TMEM101, LONRF2, BRWD1, RBFA, CDYL2, NAGA, SWI5,
SHC3, ADAMTSL4, BTF3P11, ARHGAP4, NUGGC, SLX4, GASK1B, CTNNB1, IL16, ZNF318, MRPL43, ADGRG2, COMTD1, GNB2, CFAP97, TMEM9B, KNSTRN, MGAT4A, LRRC66, P3H2, MRPL50, KIF24, CHMP1A, RPL29, RTN3,
SASH1, RASSF10, MAF, C2CD4A, ITK, CAMK2A, NSD1, FOXO3, PTPN14, STK10, DNAJA3, SLC17A9, SYNPO2, MEX3B, MNX1, ACVR1C, AP1B1, MPV17L2, CEACAM1, RNPC3, EFNB2, TIMM13, UBE2L6, RHOD, MYADM,
SLBP, ATF3, ABCD3, MAFB, PSMC2, CRELD2, NUDT9, AKT1, TEX261, DUSP6, GINS4, CFLAR, RNASEH2B, MAP4K5, KDM5B, NAT2, KIAA1217, CORO6, ITPR2, EIF5B, RO60, CRACR2A, GPS1, GPR146, ADD3,
PPP1R18, ST3GAL6, ARPC3, SPAG7, HSPD1, MRPL35, HECTD3, F2, CLPTM1, PNRC1, PALM2AKAP2, PRAM1, NKAIN4, WAS, TACC3, STK26, KCNH6, NFAT5, TSR1, BBS7, HPSE, TMED3, SHCBP1, TLR8, EVI5L,
CBX6, LTK, SMC1A, SLC41A1, NAMPT, DAGLA, CLCNKA, KCNJ8, WDR19, OASL, COL5A3, ENPP2, RBL1, CCSAP, CHD1, CCR1, SRPX, AURKB, FCGR2B, SLC9A5, PPAT, PTPN18, RAB30, TAPBP, GRID2,
BBX, KLF11, EEF2K, ATF6, GIMAP5, SMCR8, MAP4K2, MCM3AP, ACP6, TMEM39A, MN1, FAT3, NPC2, FLT3, OSBPL10, RNF169, TARS1, SNX20, SMG5, TRAK1, TRIM5, LYSMD2, SUSD4, CHAF1A, CACNA1E,
DPYSL4, NR2F6, CASP3, TMEM115
